Organism: Mus musculus
Source: Gene Ontology annotations
Aspect: biological process
Evidence codes: IBA biological aspect of ancestor; IDA direct assay; IEA electronic annotation; IMP mutant phenotype; ISO sequence orthology; ISS sequence or structural similarity

Genes annotated directly (12):
- Alad (aminolevulinate, delta-, dehydratase): involved in, IEA; ISO
- F8a (factor 8-associated gene A): involved in, ISS
- Gabarapl2 (GABA type A receptor associated protein like 2): involved in, IEA; ISO
- Hsp90ab1 (heat shock protein 90 alpha (cytosolic), class B member 1): involved in, IMP (has input Mapt; occurs in brain) PMID:17517623; ISO
- Lamp3 (lysosomal-associated membrane protein 3): involved in, ISO
- Marchf7 (membrane associated ring-CH-type finger 7): involved in, ISS; IEA; ISO
- Ophn1 (oligophrenin 1): involved in, IDA PMID:21874017; IBA
- Prkcg (protein kinase C, gamma): involved in, IMP PMID:23185022
- Psme3ip1 (proteasome activator subunit 3 interacting protein 1): involved in, ISS; IEA; ISO
- Psmf1 (proteasome (prosome, macropain) inhibitor subunit 1): involved in, ISS; IBA; IEA; ISO
- Sco1 (SCO1 cytochrome c oxidase assembly protein): acts upstream of or within, IMP (occurs in liver; negatively regulates proteasomal protein catabolic process) PMID:25683716
- Usp19 (ubiquitin specific peptidase 19): involved in, IDA (has input Marchf6) PMID:25088257

Further genes annotated to more specific terms (56):
Aqp11, Bag5, Bag6, Caml, Cbx4, Ccar2, Clec16a, Csnk2a2, Csnk2b, Ddrgk1, Eif3h, Fbxo32, Fbxo38, Fbxw7, Fhit, Gipc1, Gsk3b, Hfe, Igf2bp2, Kat2a, Klhl40, Map1a, Mapk3, Mtm1, N4bp1,
Nop53, Ogt, Pabpn1l, Park7, Pbk, Phf20l1, Rbx1, Rpl11, Rybp, Senp1, Sgta, Shh, Smarcc1, Stk33, Styx, Svip, Taf9, Tlk2, Trim39, Ttc36, Ubxn1, Ubxn2a, Uchl5, Usp14, Usp25,
Usp26, Usp38, Usp5, Usp7, Usp9x, Wac

GO term: negative regulation of proteasomal protein catabolic process
Any process that stops, prevents or reduces the frequency, rate or extent of proteasomal protein catabolic process.
Identifier: GO:1901799
Synonyms: down regulation of proteasomal protein catabolic process; down regulation of proteasome-mediated protein catabolic process; down regulation of proteasome-mediated protein catabolism; down-regulation of proteasomal protein catabolic process; down-regulation of proteasome-mediated protein catabolic process; down-regulation of proteasome-mediated protein catabolism
Parent terms: is a negative regulation of protein catabolic process; is a regulation of proteasomal protein catabolic process
Regulates: negatively regulates proteasomal protein catabolic process
Child terms with annotated genes: negative regulation of proteasomal ubiquitin-dependent protein catabolic process (51); negative regulation of ERAD pathway (7)
